Organism: Drosophila melanogaster
Source: Alliance of Genome Resources disease annotations
Evidence codes: IEA electronic annotation

Associated genes (33):
- stol (stolid): marker via orthology, IEA based on Cacna2d1 (Rno)
- PMCA (plasma membrane calcium ATPase): marker via orthology, IEA based on Atp2b2 (Rno)
- CtsB (Cathepsin B): marker via orthology, IEA based on Ctsb (Rno)
- CG1688 (uncharacterized protein): marker via orthology, IEA based on Kcnk6 (Rno)
- CG2493 (uncharacterized protein): marker via orthology, IEA based on Prcp (Rno)
- Mmp2 (Matrix metalloproteinase 2): marker via orthology, IEA based on Mmp14 (Rno)
- sima (similar): implicated via orthology, IEA based on Hif1a (Rno)
- exd (extradenticle): marker via orthology, IEA based on Pbx1 (Rno)
- Cyp9h1 (Cytochrome P450 9h1): implicated via orthology, IEA based on Tbxas1 (Rno)
- Dsp1 (Dorsal switch protein 1): implicated via orthology, IEA based on Hmgb1 (Rno)
- Cyp9b2 (Cytochrome P450 9b2): implicated via orthology, IEA based on Tbxas1 (Rno)
- Parg (Poly(ADP-ribose) glycohydrolase): implicated via orthology, IEA based on Parg (Rno)
- Rbfox1 (RNA-binding Fox protein 1): marker via orthology, IEA based on Rbfox3 (Rno)
- krz (kurtz): marker via orthology, IEA based on Arrb2 (Rno)
- Arr1 (Arrestin 1): marker via orthology, IEA based on Arrb2 (Rno)
- hec (hector): marker via orthology, IEA based on Calcrl (Rno)
- Adk1 (Adenosine kinase 1): implicated via orthology, IEA based on Adk (Rno)
- Aldh (Aldehyde dehydrogenase): implicated via orthology, IEA based on ALDH2 (Hsa)
- 5-HT2B (5-hydroxytryptamine (serotonin) receptor 2B): marker via orthology, IEA based on Htr2b (Rno)
- Adk2 (Adenosine kinase 2): implicated via orthology, IEA based on Adk (Rno)
- Cyp9c1 (Cytochrome P450 9c1): implicated via orthology, IEA based on Tbxas1 (Rno)
- Dh31-R (Diuretic hormone 31 Receptor): marker via orthology, IEA based on Calcrl (Rno)
- Arr2 (Arrestin 2): marker via orthology, IEA based on Arrb2 (Rno)
- Ca-Ma2d (Ca[2+] channel Muscle-specific alpha2/delta subunit): marker via orthology, IEA based on Cacna2d1 (Rno)
- Cyp9f3 (Cytochrome P450 9f3): implicated via orthology, IEA based on Tbxas1 (Rno)
- hth (homothorax): marker via orthology, IEA based on Meis2 (Rno)
- Cyp18a1 (Cytochrome P450 18a1): implicated via orthology, IEA based on CYP2R1 (Hsa)
- Atg6 (Autophagy-related 6): marker via orthology, IEA based on Becn1 (Rno)
- CG32683 (uncharacterized protein): marker via orthology, IEA based on Arrb2 (Rno)
- para (paralytic): marker via orthology, IEA based on Scn7a (Rno)
- Cyp9b1 (Cytochrome P450 9b1): implicated via orthology, IEA based on Tbxas1 (Rno)
- Rbp6 (RNA-binding protein 6): marker via orthology, IEA based on Msi1 (Rno)
- Cyp9f2 (Cytochrome P450 9f2): implicated via orthology, IEA based on Tbxas1 (Rno)

Further genes annotated to more specific terms (153):
Acer, AdoR, AIF, Ak1, Ance, Ance-2, Ance-3, Ance-4, Ance-5, AP-1-2beta, APP-BP1, Appl, Arc2, Ask1, Bhmt, BNIP3, cact, CaMKII, Cbs, Cdlc2, CG10116, CG10163, CG10621, CG11241, CG13282,
CG18258, CG18641, CG32264, CG32271, CG33159, CG3328, CG34355, CG34448, CG3788, CG5162, CG5665, CG6330, CG6431, CG7140, CG7560, CG7882, CG9010, cnc, CrebB, Crtc, Cyp303a1, Cyp304a1, Cyp305a1, Dark, Dcp-1,
Dcr-1, Decay, DJ-1alpha, dj-1beta, DNAlig3, Drice, Drip, Eaat2, EcR, Eglp1, Eglp2, Eglp3, Eglp4, Eph, Fadd, Fas2, Gapdh1, Gapdh2, Gat, Gel, Glut1, Gpxl, Gs1, Gs2, gskt,
HDAC4, hh, Ho, Hsp110, HtrA2, if, inaC, ind, Irp-1A, Irp-1B, ItgaPS4, knk, lap, lqf, lz, Mcr, mTor, N, Ncc69, ND-B16.6, nec, NKCC, Nmdar1, Nmdar2, Nos,
Ogg1, Parp1, phtm, Pkc53E, ple, Ptp99A, Pu, Pvr, qua, rl, Roe1, RpL28, run, RunxA, RunxB, scb, sgg, Sirt1, smo, Sod1, Sod3, Sos, sphe, Spn27A, Spn28B,
Spn28Da, Spn28Dc, Spn28F, Spn31A, Spn38F, Spn42Dc, Spn42Dd, Spn43Aa, Spn47C, Spn53F, Spn55B, Spn88Ea, Spn88Eb, sr, Sur, sut2, tau, Tehao, Tl, Toll-9, Tollo, Tom40, tomboy40, trio, Ts,
vn, XRCC1, Zw

Disease: brain infarction
A cerebrovascular disease that is characterized by tissue necrosis located in the brain, resulting from inadequate blood flow through the brain.
Identifier: DOID:3454
Synonyms: anterior cerebral circulation infarction; Anterior Circulation Brain Infarction; brain infarctions; Brain Venous Infarction; brain venous infarctions; posterior circulation brain infarction
Parent terms: is a stroke; is a brain ischemia; is a cerebrovascular disease
Child terms with annotated genes: cerebral infarction (158)
